D-bifunctional protein deficiency
Homo sapiens, Enrichr library Rare Diseases AutoRIF ARCHS4 Predictions

Set type: genes associated with a disease
Resource: https://amp.pharm.mssm.edu/geneshot/

Genes (200):
AFM, UGT2B7, CYP2C8, ABCG8, CFHR4, BHMT2, MTND4P20, CCL15-CCL14, PCK1, ACAA1, GSTK1, TNFRSF14, ENTPD5, ITIH1, TMBIM1, DPYS, ACSM2B, PEPD, C4A, HNF4A, PCK2, APOC3, ALDH4A1, C6, GBP7,
RNASE1, NR1H4, CYP2J2, ORM1, UGT1A3, H6PD, NUCB1, ACY1, ITIH4, CPB2, CYP8B1, AADAC, TDO2, ACSM2A, CTSB, EMILIN2, EPHX1, F11, GRN, PLGLB2, PAH, F9, HP, GJB1, SEC16B,
TMT1A, MTARC2, CYP27A1, CYP2C18, CTSA, GPT, SAA4, NPL, CIDEB, ANPEP, ADAMDEC1, C4B, FBP1, LGALS9, C4BPA, MAOB, C8B, MTTP, SERPINA1, GLYCTK, F13B, MGAT1, SDS, PBLD, CFHR5,
VNN1, STBD1, CREB3L3, FUCA1, HPX, SERPINC1, UGT1A9, KNG1, AGXT2, ALDOB, HADHB, LDHD, LGMN, FGB, SIGLEC1, APOC1, C1QA, NR1I2, SELENOP, ACADS, MBL2, MAN2B1, FGL1, FGG, CTSZ,
STAB1, SLC2A2, BAAT, CYP4F2, SERPINA4, HAO2, RILP, LILRB5, G6PC1, IFI30, FCGRT, C1QC, LILRB4, VTN, C9, UGT2B15, MOGAT2, ANGPTL3, CD4, APOC4-APOC2, FTL, HRG, CFB, CYP4F12, HAO1,
HPR, NAT2, RP5-966M1.6, ACOX2, CFHR2, KHK, PFKFB1, ESRRA, PLG, SLC39A5, TPP1, RAB20, ACP2, ALB, ADI1, UGT2B4, SLC28A1, PON1, ACP5, SLC22A7, ADH6, FLVCR2, TOM1, CTSD, ALDH2,
PLA2G12B, OSGIN1, AKR1C4, ARG1, SLC46A3, SLCO2B1, A1CF, COQ8A, ALDH1L1, CYP2A6, MAT1A, GBA3, C8A, DMGDH, SLCO1B1, PSAP, RAB7B, TMEM176A, PRAP1, FGA, NR1H3, CES2, AGXT, CD163, HGD,
HSD17B6, ABCC6, CYP2E1, SLC22A1, UGT1A4, CRYL1, VSIG4, C2, CREG1, CYP3A4, ACSL5, CD14, CYP2C9, HJV, SLC15A3, ACADVL, SQOR, WI2-1896O14.1, ACSM5, HLA-DRB1, ORM2, KCNQ1, CAPG, OTC, NINJ1
